# positive regulation of macroautophagy

Organism: Homo sapiens
Source: Gene Ontology annotations
Aspect: biological process
Evidence codes: IBA biological aspect of ancestor; IDA direct assay; IEA electronic annotation; IGI genetic interaction; IMP mutant phenotype; ISS sequence or structural similarity; TAS traceable author statement

Any process, such as recognition of nutrient depletion, that activates or increases the rate of macroautophagy to bring cytosolic macromolecules to the vacuole/lysosome for degradation.

Genes annotated directly (26):
- GPSM1 (G protein signaling modulator 1): involved in, IDA PMID:12642577
- SCOC (short coiled-coil protein): involved in, IDA PMID:22354037
- DCN (decorin): acts upstream of or within, IDA PMID:23798385; IGI with KDR PMID:23798385
- SIRT1 (sirtuin 1): involved in, IDA PMID:18296641; IEA
- WAC (WW domain containing adaptor with coiled-coil): involved in, IMP PMID:22354037
- BNIP3L (BCL2 interacting protein 3 like): acts upstream of or within, IGI with BNIP3 PMID:19273585
- EPM2A (EPM2A glucan phosphatase, laforin): acts upstream of or within, IMP PMID:20453062
- SESN3 (sestrin 3): involved in, IBA
- LACRT (lacritin): involved in, IDA (occurs in corneal epithelium) PMID:23640897
- TRIM13 (tripartite motif containing 13): involved in, IDA PMID:22178386; IBA
- IKBKG (inhibitor of nuclear factor kappa B kinase regulatory subunit gamma): involved in, ISS (part of anoikis); IEA
- SESN1 (sestrin 1): involved in, IBA
- WDR24 (WD repeat domain 24): involved in, IBA
- MAP3K7 (mitogen-activated protein kinase kinase kinase 7): involved in, ISS (part of anoikis); IEA
- TBK1 (TANK binding kinase 1): involved in, IDA PMID:27103069; IEA
- SESN2 (sestrin 2): involved in, IMP PMID:23274085; IBA
- PRKAA2 (protein kinase AMP-activated catalytic subunit alpha 2): involved in, TAS PMID:25126726
- RUFY4 (RUN and FYVE domain containing 4): involved in, IMP PMID:26416964; IEA; IBA
- STING1 (stimulator of interferon response cGAMP interactor 1): involved in, IDA PMID:30568238; IDA PMID:30842662; IDA PMID:32926474; IDA PMID:37535724; 2 more
- IL4 (interleukin 4): involved in, ISS
- C9orf72 (C9orf72-SMCR8 complex subunit): involved in, IGI with RAB39B PMID:27103069; IMP PMID:27103069; IMP PMID:27334615
- PINK1 (PTEN induced kinase 1): involved in, IMP PMID:20871098
- BNIP3 (BCL2 interacting protein 3): acts upstream of or within, IGI with BNIP3L PMID:19273585
- GNAI3 (G protein subunit alpha i3): involved in, IMP PMID:12642577
- TSC2 (TSC complex subunit 2): involved in, IGI with UniProtKB:Q61037 (part of anoikis) PMID:23778976; IBA
- KDR (kinase insert domain receptor): acts upstream of or within, IGI with DCN PMID:23798385

Further genes annotated to more specific terms (62):
- ADRB2 (adrenoceptor beta 2)
- AMBRA1 (autophagy and beclin 1 regulator 1)
- ATG2A (autophagy related 2A)
- ATM (ATM serine/threonine kinase)
- ATP5IF1 (ATP synthase inhibitory factor subunit 1)
- BAG3 (BAG cochaperone 3)
- BECN1 (beclin 1)
- CALCOCO2 (calcium binding and coiled-coil domain 2)
- CDC37 (cell division cycle 37, HSP90 cochaperone)
- CDK5RAP3 (CDK5 regulatory subunit associated protein 3)
- CERS1 (ceramide synthase 1)
- CHEK2 (checkpoint kinase 2)
- CSNK2A1 (casein kinase 2 alpha 1)
- DDRGK1 (DDRGK domain containing 1)
- DELE1 (DAP3 binding cell death enhancer 1)
- EIF2AK1 (eukaryotic translation initiation factor 2 alpha kinase 1)
- ELAPOR1 (endosome-lysosome associated apoptosis and autophagy regulator 1)
- FBXO7 (F-box protein 7)
- FYCO1 (FYVE and coiled-coil domain autophagy adaptor 1)
- HDAC6 (histone deacetylase 6)
- HK2 (hexokinase 2)
- HSPB8 (heat shock protein family B (small) member 8)
- HTT (huntingtin)
- HUWE1 (HECT, UBA and WWE domain containing E3 ubiquitin protein ligase 1)
- IRGM (immunity related GTPase M)
- KAT5 (lysine acetyltransferase 5)
- LRSAM1 (leucine rich repeat and sterile alpha motif containing 1)
- MOAP1 (modulator of apoptosis 1)
- MUL1 (mitochondrial E3 ubiquitin protein ligase 1)
- NOD2 (nucleotide binding oligomerization domain containing 2)
- OPTN (optineurin)
- PIP4K2A (phosphatidylinositol-5-phosphate 4-kinase type 2 alpha)
- PIP4K2B (phosphatidylinositol-5-phosphate 4-kinase type 2 beta)
- PIP4K2C (phosphatidylinositol-5-phosphate 4-kinase type 2 gamma)
- PRKN (parkin RBR E3 ubiquitin protein ligase)
- RAB3GAP1 (RAB3 GTPase activating protein catalytic subunit 1)
- RAB3GAP2 (RAB3 GTPase activating non-catalytic protein subunit 2)
- RALB (RAS like proto-oncogene B)
- RNF31 (ring finger protein 31)
- SH3GLB1 (SH3 domain containing GRB2 like, endophilin B1)
- SLC25A4 (solute carrier family 25 member 4)
- SLC25A5 (solute carrier family 25 member 5)
- SMCR8 (SMCR8-C9orf72 complex subunit)
- SNX18 (sorting nexin 18)
- SNX30 (sorting nexin family member 30)
- SNX4 (sorting nexin 4)
- SNX7 (sorting nexin 7)
- SPTLC1 (serine palmitoyltransferase long chain base subunit 1)
- SPTLC2 (serine palmitoyltransferase long chain base subunit 2)
- STUB1 (STIP1 homology and U-box containing protein 1)
- TOM1 (target of myb1 membrane trafficking protein)
- TOMM7 (translocase of outer mitochondrial membrane 7)
- TRIM32 (tripartite motif containing 32)
- UBE2A (ubiquitin conjugating enzyme E2 A)
- UFL1 (UFM1 specific ligase 1)
- USP33 (ubiquitin specific peptidase 33)
- UVRAG (UV radiation resistance associated)
- VDAC1 (voltage dependent anion channel 1)
- VPS13D (vacuolar protein sorting 13 homolog D)
- WDR45 (WD repeat domain 45)
- WIPI1 (WD repeat domain, phosphoinositide interacting 1)
- ZDHHC19 (zDHHC palmitoyltransferase 19)

Identifier: GO:0016239
Synonyms: positive regulation of starvation-induced autophagy; up regulation of macroautophagy; up-regulation of macroautophagy; upregulation of macroautophagy
Parent terms: is a positive regulation of autophagy; is a regulation of macroautophagy
Regulates: positively regulates macroautophagy
Child terms with annotated genes: positive regulation of reticulophagy (3); positive regulation of autophagosome maturation (7); positive regulation of mitophagy (23); positive regulation of xenophagy (5); positive regulation of lipophagy (4); positive regulation of aggrephagy (6); positive regulation of autophagosome assembly (22)
